Organism: Mus musculus
Source: miEAA, miRPathDB GO Cellular component mature

microRNAs (3):
- mmu-miR-208a-3p
- mmu-miR-499-5p
- mmu-miR-208b-3p

microRNA set: photoreceptor connecting cilium
